GO term: hypoxanthine transport
Species: Bos taurus
Database: Gene Ontology annotations
Description: The directed movement of hypoxanthine, 6-hydroxypurine, into, out of or within a cell, or between cells, by means of some agent such as a transporter or pore.
Identifier: GO:0035344
Synonyms: 6-hydroxypurine transport; hypoxanthine transmembrane transport
Parent terms: is a purine nucleobase transport
Aspect: biological process
Evidence codes: IEA electronic annotation; ISS sequence or structural similarity

Genes annotated directly (4):
- SLC23A3 (solute carrier family 23 member 3): involved in, IEA
- SLC29A1 (solute carrier family 29 member 1): involved in, IEA
- SLC29A2 (solute carrier family 29 member 2): involved in, IEA
- SLC43A3 (solute carrier family 43 member 3): involved in, IEA; ISS
